# regulation of amyloid-beta formation

Organism: Homo sapiens
Source: miEAA, miRPathDB GO Biological process mature

microRNAs (6):
hsa-miR-144-5p, hsa-miR-490-5p, hsa-let-7c-5p, hsa-miR-199a-3p, hsa-miR-138-5p, hsa-miR-135a-5p
